Organism: Homo sapiens
Source: Harmonizome dataset Pathway Commons Protein-Protein Interactions
Set type: interacting protein
Association: protein-protein associations from low-throughput or high-throughput protein-protein interaction data
Measurement: association by data aggregation

Genes (69):
- ADNP (activity dependent neuroprotector homeobox)
- AKAP9 (A-kinase anchoring protein 9)
- ANKZF1 (ankyrin repeat and zinc finger peptidyl tRNA hydrolase 1)
- ARRB2 (arrestin beta 2)
- ATE1 (arginyltransferase 1)
- BICD2 (BICD cargo adaptor 2)
- CARM1 (coactivator associated arginine methyltransferase 1)
- CBX1 (chromobox 1)
- CBX3 (chromobox 3)
- CBX5 (chromobox 5)
- CHAMP1 (chromosome alignment maintaining phosphoprotein 1)
- CHD3 (chromodomain helicase DNA binding protein 3)
- CHD4 (chromodomain helicase DNA binding protein 4)
- CHD5 (chromodomain helicase DNA binding protein 5)
- DIAPH1 (diaphanous related formin 1)
- DOK1 (docking protein 1)
- EIF3A (eukaryotic translation initiation factor 3 subunit A)
- EIF3C (eukaryotic translation initiation factor 3 subunit C)
- EIF3D (eukaryotic translation initiation factor 3 subunit D)
- EIF3E (eukaryotic translation initiation factor 3 subunit E)
- EIF3H (eukaryotic translation initiation factor 3 subunit H)
- EIF3K (eukaryotic translation initiation factor 3 subunit K)
- EIF3L (eukaryotic translation initiation factor 3 subunit L)
- EIF4A3 (eukaryotic translation initiation factor 4A3)
- FLCN (folliculin)
- FNIP1 (folliculin interacting protein 1)
- GOLGA1 (golgin A1)
- H2AC7 (H2A clustered histone 7)
- H3-4 (H3.4 histone, cluster member)
- H4C6 (H4 clustered histone 6)
- HBB (hemoglobin subunit beta)
- HDAC8 (histone deacetylase 8)
- IFT122 (intraflagellar transport 122)
- KPNA4 (karyopherin subunit alpha 4)
- LIMD1 (LIM domain containing 1)
- LRIF1 (ligand dependent nuclear receptor interacting factor 1)
- MCM4 (minichromosome maintenance complex component 4)
- NRF1 (nuclear respiratory factor 1)
- NSL1 (NSL1 component of MIS12 kinetochore complex)
- OSBPL3 (oxysterol binding protein like 3)
- PABPC1 (poly(A) binding protein cytoplasmic 1)
- POGZ (pogo transposable element derived with ZNF domain)
- POLE (DNA polymerase epsilon, catalytic subunit)
- POLE3 (DNA polymerase epsilon 3, accessory subunit)
- POTEE (POTE ankyrin domain family member E)
- PPP1CC (protein phosphatase 1 catalytic subunit gamma)
- PRKACA (protein kinase cAMP-activated catalytic subunit alpha)
- PRKDC (protein kinase, DNA-activated, catalytic subunit)
- SF3A3 (splicing factor 3a subunit 3)
- SMARCA4 (SWI/SNF related BAF chromatin remodeling complex subunit ATPase 4)
- SMG5 (SMG5 nonsense mediated mRNA decay factor)
- SMG7 (SMG7 nonsense mediated mRNA decay factor)
- SOX2 (SRY-box transcription factor 2)
- TERT (telomerase reverse transcriptase)
- TRIM28 (tripartite motif containing 28)
- UBC (ubiquitin C)
- UPF1 (UPF1 RNA helicase and ATPase)
- UPF2 (UPF2 regulator of nonsense mediated mRNA decay)
- UPF3B (UPF3B regulator of nonsense mediated mRNA decay)
- XRCC6 (X-ray repair cross complementing 6)
- XRN1 (5'-3' exoribonuclease 1)
- ZNF16 (zinc finger protein 16)
- ZNF280D (zinc finger protein 280D)
- ZNF283 (zinc finger protein 283)
- ZNF460 (zinc finger protein 460)
- ZNF552 (zinc finger protein 552)
- ZNF670 (zinc finger protein 670)
- ZNF8 (zinc finger protein 8)
- ZNRD2 (zinc ribbon domain containing 2)

Gene list: SMG6
SMG6 nonsense mediated mRNA decay factor. This gene encodes a component of the telomerase ribonucleoprotein complex responsible for the replication and maintenance of chromosome ends. The encoded protein also plays a role in the nonsense-mediated mRNA decay (NMD) pathway, providing the endonuclease activity near the premature translation termination codon that is needed to initiate NMD. Alternatively spliced transcript variants encoding distinct protein isoforms have been described. [provided by RefSeq, Feb 2014] (NCBI Entrez Gene Database, 23293)
Link: http://www.ncbi.nlm.nih.gov/gene/23293
